Organism: Homo sapiens
Source: Enrichr library GeDiPNet 2023
Set type: genes associated with a disease
Resource: http://gedipnet.bicnirrh.res.in/

Genes (13):
ATRX, BAP1, BRAF, CDKN1B, CHEK2, DAXX, DNMT3A, MEN1, PTHLH, SSTR1, SSTR2, SSTR3, TYMS

Set: Neuroendocrine Tumors
